GO term: all-trans-nonaprenyl-diphosphate synthase (geranyl-diphosphate specific) activity
Species: Macaca mulatta
Database: Gene Ontology annotations
Description: Catalysis of the reaction: 7 isopentenyl diphosphate + (2E)-geranyl diphosphate = all-trans-nonaprenyl diphosphate + 7 diphosphate.
Identifier: GO:0052923
Parent terms: is a prenyl diphosphate synthase activity
Aspect: molecular function
Evidence codes: IEA electronic annotation

Genes annotated directly (2):
- PDSS1 (decaprenyl diphosphate synthase subunit 1): contributes to, IEA
- PDSS2 (decaprenyl diphosphate synthase subunit 2): contributes to, IEA
